GO term: peptide dopaminyltransferase activity
Species: Gallus gallus
Database: Gene Ontology annotations
Description: Catalysis of the reaction: dopamine + L-glutaminyl-[protein] = 5-dopaminyl-L-glutamyl-[protein] + NH4+.
Identifier: GO:0120296
Parent terms: is a acyltransferase activity, transferring groups other than amino-acyl groups
Child terms with annotated genes: histone dopaminyltransferase activity (1)
Aspect: molecular function
Evidence codes: IEA electronic annotation; ISS sequence or structural similarity

Genes annotated directly (1):
- TGM2 (transglutaminase 2): enables, ISS; IEA
